Gene set: EPITHELIAL OVARIAN CANCER
Species: Homo sapiens
Database: Enrichr library GWAS Catalog 2025
Set type: genes mapped to variants associated with a trait
Resource: https://www.ebi.ac.uk/gwas

Genes (27):
ZBTB18 ABO ANKRD30A ADSS2 HOXD1 SRGAP1 PLEKHM1 COL15A1 SYNPO2 UGT2A2 WWC1 SURF6 TIPARP HNF1B TGFBR1 ABCB4 SEMA3E GPX6 MLLT10 CHMP4C RSPO1 SKAP1 BABAM1 WNT4 AKR1C3
BNC2 TERT
